Disease: Liver Cirrhosis
Species: Homo sapiens
Database: DisGeNET, curated associations
UMLS: C0023890
Class: Disease or Syndrome

Associated genes (103):
- NFE2L2 (NFE2 like bZIP transcription factor 2): score 0.57; CTD; 1 papers
- AGT (angiotensinogen): score 0.56; CTD; 1 papers
- FLT1 (fms related receptor tyrosine kinase 1): score 0.51; CTD; 1 papers
- MMP2 (matrix metallopeptidase 2): score 0.51; CTD; 2 papers
- ALAD (aminolevulinate dehydratase): score 0.50; CTD; 1 papers
- FBN1 (fibrillin 1): score 0.50; CTD; 1 papers
- ATP7B (ATPase copper transporting beta): score 0.41; CTD; 1 papers
- ALB (albumin): score 0.40; CTD; 2 papers
- F2 (coagulation factor II, thrombin): score 0.40; CTD; 1 papers
- HGF (hepatocyte growth factor): score 0.40; CTD; 1 papers
- IFNA1 (interferon alpha 1): score 0.40; CTD; 1 papers
- IL6 (interleukin 6): score 0.40; CTD; 1 papers
- LGALS3BP (galectin 3 binding protein): score 0.40; CTD; 1 papers
- SERPINA1 (serpin family A member 1): score 0.40; CTD; 3 papers
- REN (renin): score 0.40; CTD; 1 papers
- TGFB1 (transforming growth factor beta 1): score 0.40; CTD; 1 papers
- VEGFA (vascular endothelial growth factor A): score 0.40; CTD; 1 papers
- CD14 (CD14 molecule): score 0.39; CTD; 1 papers
- CTNNB1 (catenin beta 1): score 0.38; CTD; 1 papers
- ABCB4 (ATP binding cassette subfamily B member 4): score 0.36; CTD; 2 papers
- CCN2 (cellular communication network factor 2): score 0.35; CTD; 3 papers
- FGF2 (fibroblast growth factor 2): score 0.34; CTD; 1 papers
- KRT8 (keratin 8): score 0.34; CTD; 1 papers
- KRT18 (keratin 18): score 0.34; CTD; 1 papers
- SPP1 (secreted phosphoprotein 1): score 0.34; CTD; 1 papers
- F3 (coagulation factor III, tissue factor): score 0.33; CTD; 1 papers
- IGFBP1 (insulin like growth factor binding protein 1): score 0.33; CTD; 1 papers
- VIM (vimentin): score 0.33; CTD; 2 papers
- VTN (vitronectin): score 0.33; CTD; 1 papers
- COL1A1 (collagen type I alpha 1 chain): score 0.32; CTD; 4 papers
- CYP1A2 (cytochrome P450 family 1 subfamily A member 2): score 0.32; CTD; 1 papers
- F5 (coagulation factor V): score 0.32; CTD; 1 papers
- FGF7 (fibroblast growth factor 7): score 0.32; CTD; 1 papers
- FGFR2 (fibroblast growth factor receptor 2): score 0.32; CTD; 1 papers
- GC (GC vitamin D binding protein): score 0.32; CTD; 1 papers
- LUM (lumican): score 0.32; CTD; 1 papers
- CCL2 (C-C motif chemokine ligand 2): score 0.32; CTD; 1 papers
- AHR (aryl hydrocarbon receptor): score 0.31; CTD; 1 papers
- SERPING1 (serpin family G member 1): score 0.31; CTD; 1 papers
- CNR1 (cannabinoid receptor 1): score 0.31; CTD; 2 papers
- CNR2 (cannabinoid receptor 2): score 0.31; CTD; 1 papers
- COL1A2 (collagen type I alpha 2 chain): score 0.31; CTD; 1 papers
- COL3A1 (collagen type III alpha 1 chain): score 0.31; CTD; 5 papers
- CP (ceruloplasmin): score 0.31; CTD; 2 papers
- F2R (coagulation factor II thrombin receptor): score 0.31; CTD; 1 papers
- HSD11B2 (hydroxysteroid 11-beta dehydrogenase 2): score 0.31; CTD; 1 papers
- LOXL1 (lysyl oxidase like 1): score 0.31; CTD; 1 papers
- NPC1 (NPC intracellular cholesterol transporter 1): score 0.31; CTD; 1 papers
- PLAU (plasminogen activator, urokinase): score 0.31; CTD; 2 papers
- PTEN (phosphatase and tensin homolog): score 0.31; CTD; 1 papers
- STAT1 (signal transducer and activator of transcription 1): score 0.31; CTD; 1 papers
- THBS1 (thrombospondin 1): score 0.31; CTD; 1 papers
- RGN (regucalcin): score 0.31; CTD; 1 papers
- MIR215 (microRNA 215): score 0.31; CTD; 1 papers
- MIR29C (microRNA 29c): score 0.31; CTD; 1 papers
- MIR30B (microRNA 30b): score 0.31; CTD; 1 papers
- MIR885 (microRNA 885): score 0.31; CTD; 1 papers
- A2M (alpha-2-macroglobulin): score 0.30; CTD; 1 papers
- ACTA2 (actin alpha 2, smooth muscle): score 0.30; CTD; 3 papers
- ADRA1A (adrenoceptor alpha 1A): score 0.30; CTD; 1 papers
- ARNT (aryl hydrocarbon receptor nuclear translocator): score 0.30; CTD; 1 papers
- ARRB1 (arrestin beta 1): score 0.30; CTD; 1 papers
- C1QB (complement C1q B chain): score 0.30; CTD; 1 papers
- SERPINA6 (serpin family A member 6): score 0.30; CTD; 1 papers
- SERPINH1 (serpin family H member 1): score 0.30; CTD; 1 papers
- CD9 (CD9 molecule): score 0.30; CTD; 1 papers
- CHRM3 (cholinergic receptor muscarinic 3): score 0.30; CTD; 1 papers
- COL5A2 (collagen type V alpha 2 chain): score 0.30; CTD; 1 papers
- CYBA (cytochrome b-245 alpha chain): score 0.30; CTD; 1 papers
- CYP27A1 (cytochrome P450 family 27 subfamily A member 1): score 0.30; CTD; 1 papers
- DHCR7 (7-dehydrocholesterol reductase): score 0.30; CTD; 1 papers
- HDAC2 (histone deacetylase 2): score 0.30; CTD; 1 papers
- IGFBP2 (insulin like growth factor binding protein 2): score 0.30; CTD; 1 papers
- JUND (JunD proto-oncogene, AP-1 transcription factor subunit): score 0.30; CTD; 1 papers
- LAMC2 (laminin subunit gamma 2): score 0.30; CTD; 1 papers
- LGALS1 (galectin 1): score 0.30; CTD; 1 papers
- LOX (lysyl oxidase): score 0.30; CTD; 1 papers
- SMAD3 (SMAD family member 3): score 0.30; CTD; 1 papers
- NPPA (natriuretic peptide A): score 0.30; CTD; 1 papers
- PCOLCE (procollagen C-endopeptidase enhancer): score 0.30; CTD; 1 papers
- PLOD2 (procollagen-lysine,2-oxoglutarate 5-dioxygenase 2): score 0.30; CTD; 1 papers
- SPARC (secreted protein acidic and cysteine rich): score 0.30; CTD; 1 papers
- TGFBR1 (transforming growth factor beta receptor 1): score 0.30; CTD; 1 papers
- TNFRSF1B (TNF receptor superfamily member 1B): score 0.30; CTD; 1 papers
- TAGLN2 (transgelin 2): score 0.30; CTD; 1 papers
- SLC22A8 (solute carrier family 22 member 8): score 0.30; CTD; 1 papers
- SLC17A2 (solute carrier family 17 member 2): score 0.30; CTD; 1 papers
- PEMT (phosphatidylethanolamine N-methyltransferase): score 0.30; CTD; 1 papers
- BAMBI (BMP and activin membrane bound inhibitor): score 0.30; CTD; 1 papers
- SLC13A4 (solute carrier family 13 member 4): score 0.30; CTD; 1 papers
- TRPM7 (transient receptor potential cation channel subfamily M member 7): score 0.30; CTD; 1 papers
- SLC30A10 (solute carrier family 30 member 10): score 0.30; CTD; 1 papers
- UNC93B1 (unc-93B1 regulator of TLR signaling): score 0.30; CTD; 1 papers
- TMEM67 (transmembrane protein 67): score 0.30; CTD; 1 papers
- CYP2R1 (cytochrome P450 family 2 subfamily R member 1): score 0.30; CTD; 1 papers
- COMMD1 (copper metabolism domain containing 1): score 0.30; CTD; 1 papers
- ANKS6 (ankyrin repeat and sterile alpha motif domain containing 6): score 0.30; CTD; 1 papers
- MIR30C2 (microRNA 30c-2): score 0.30; CTD; 1 papers
- MIR302C (microRNA 302c): score 0.30; CTD; 1 papers
- MIR376C (microRNA 376c): score 0.30; CTD; 1 papers
- MIR503 (microRNA 503): score 0.30; CTD; 1 papers
- MIR942 (microRNA 942): score 0.30; CTD; 1 papers
- MIR764 (microRNA 764): score 0.30; CTD; 1 papers
